Compound: Pf-04531083
Species: Homo sapiens
Database: Probes & Drugs

Targets (4):
- SCN10A (sodium voltage-gated channel alpha subunit 10): blocker; biochemical pActivity 6.44; cellular pActivity 6.44; drug target
- SCN1A (sodium voltage-gated channel alpha subunit 1): biochemical pActivity 4.43; cellular pActivity 4.43
- SCN5A (sodium voltage-gated channel alpha subunit 5): biochemical pActivity 4.43; cellular pActivity 4.43
- SCN9A (sodium voltage-gated channel alpha subunit 9): biochemical pActivity 4.44; cellular pActivity 4.44
